# CCDC17 (coiled-coil domain containing 17)

Organism: Homo sapiens
Source: ChEA3 tissue library, osteoblast
Content: genes co-expressed with the factor in samples of this tissue

Co-expressed genes (300):
EME2, MAPK8IP3, RP11-574K11.31, DYNLT4, PKD1P1, SMG1P7, PKD1P6, MYL5, ZNF276, MZF1, GARIN1A, ZNF767P, WASH5P, SPPL2B, STAG3, TUBGCP6, CFH, FBXO10, LENG8, EP400P1, NSUN5P1, RSRP1, AP000347.2, CCNL1, MAN2C1,
FLYWCH1, SLC25A37, DGKQ, FBXL8, PLXNB2, OGT, ANKS3, D2HGDH, NDST2, IL18BP, ZNF514, PILRB, FADS3, FAM156A, IDUA, DNAH1, PLXNA1, OSBPL10, FCSK, DMWD, HERC2P9, STAG3L3, PLEKHM1P1, PLIN4, HCN3,
DNASE1L2, BTBD19, TBC1D3L, RP11-958N24.1, KHDC4, PPP6R2, GLI4, RHOF, AP1G2, RRN3P1, ACCS, ACAD8, ZNF335, LCAT, CCNL2, USP35, NBPF11, PACS2, STAG3L2, HOOK2, GTF2IP20, KLC1, RHBDF1, CCDC154, CCDC142,
NPIPA1, HPS4, SLC12A4, ERV3-1, GIGYF1, CREBZF, ACAD10, POMT1, RHBDL1, TNK2, TEPSIN, LIME1, GOLGA8B, WASH6P, RP13-104F24.1, TREH, PMS2P3, MICALL2, STAG3L5P, TBC1D3B, ZNF316, ZNF224, AC234582.1, CLCN6, CROCC,
ZNF692, NCOA3, STK11IP, ALS2CL, PRCD, LTB4R2, TMPRSS9, FAM193B, SLC34A3, GPT, ZNF133, SRGAP2, AGAP6, TECPR1, RP4-800G7.2, TEN1-CDK3, RTEL1-TNFRSF6B, RP13-104F24.3, ARHGAP27, PKD1, WSB1, SGSM2, CCDC78, ABCD4, PABPC1L,
ANKZF1, RP11-206L10.2, MAMDC4, RBM5, PAQR6, TMEM234, CLCN7, CATSPERH, SIRT7, S100A1, AHSA2P, CROCCP3, NRBP2, TMEM80, SPATA20, CH17-5A7.1, PLPP5, SCART1, MIB2, RBCK1, TYK2, ZNF251, IFT27, TSC1, SNORC,
CEP164, ZNF600, DNHD1, FAM157A, MAP4K3, THTPA, RP11-927P21.4, WDR27, GCNA, OGFOD2, EPN3, SRSF5, TMEM178A, PARP6, ZBTB48, CLK2, ALOX12, AKAP17A, GABBR1, DUXAP9, FLCN, EZH1, TTC14, MROH1, SRSF6,
ERMARD, VPS9D1, RECQL5, STAT2, ASIC3, QRICH2, PHYKPL, AL589743.1, RPL32P3, LMBR1L, C3orf62, SCAND2P, NEIL1, PNISR, AF011889.5, TP53I13, CDK5RAP3, ELMOD3, ZNF419, KATNIP, NBR2, NADSYN1, INPPL1, ZNF117, ZNF783,
CTD-3092A11.1, CCDC57, NBPF15, MXRA8, MMP25, SLC12A8, LINC01347, ABCC10, CYTH2, ANKRD13D, CYP2D6, CALCOCO1, LUC7L, SUGP2, PLK3, DUXAP8, MTRNR2L2, SPG7, SZT2, LZTR1, CCDC183, SFSWAP, FKBP6, NCKAP5L, TMEM198,
FBF1, MRNIP, ENOSF1, UBR4, ZNF837, CIRBP, FCHSD1, LEMD2, CDAN1, NINL, RP11-927P21.5, ZGLP1, LOC440461, TRPM4, TTC21A, TEP1, SLC2A11, SDHAP1, ARSA, LAT, IBSP, DCDC2B, CATSPERQ, ACAP3, NF1P6,
N4BP2L2, PRSS53, GSAP, GAPDHS, LA16C-60H5.7, TTLL3, RP11-309L24.4, TBC1D20, NISCH, PIGG, EDA2R, CHKB, HDAC10, SUPT7L, PDXDC2P, INTS3, ZNF263, RNF215, WDR97, CYTH1, IL34, RP11-5A19.5, NPEPL1, TAF1C, PRR25,
GNB3, DNM1P33, STPG3, GS1-393G12.13, BRICD5, SLC26A1, CUL9, RBM39, AP5Z1, RABL2A, VAMP1, HAGHL, NF1P4, UVSSA, YJEFN3, ZSCAN18, SEC31B, MST1P2, UBAP1L, DENND6B, AC024560.3, SETD4, SHC1, DCAF8, PLXNA3
